Disease: glucocorticoid deficiency 4
Species: Homo sapiens
Database: GenCC gene-disease validity submissions
Identifier: MONDO:0013874

Genes (1):
- NNT (nicotinamide nucleotide transhydrogenase): definitive (autosomal recessive, Ambry Genetics); strong (autosomal recessive, Labcorp Genetics (formerly Invitae)) PMID:22634753 PMID:25459914; strong (autosomal recessive, PanelApp Australia) PMID:22634753 PMID:23474776
